Transcription factor: ZHX2 (zinc fingers and homeoboxes 2)
Species: Homo sapiens
Database: ChEA3 tissue library, other lower GI
Content: genes co-expressed with the factor in samples of this tissue

Co-expressed genes (300):
MRAS ABHD4 USB1 UCHL1 KIRREL1 ALPK2 SHISA4 BCORL1 NRSN2 FADS1 AGPAT1 MYADM KCNIP3 AMOTL2 SLC1A5 RHOA RAB7A ZFYVE1 ALX4 TXNDC12 MTHFD2 STXBP1 SLC41A1 AL034550.1 CTIF
SH3KBP1 FBLN5 RNF4 AARS1 LITAF HSPB6 HOXD11 PCOLCE SCRN1 PHF21A OR1F1 ASNS EFHD1 SLC7A5 ENPP1 SHMT2 CDC25B GORASP2 KCTD10 SSC5D SYS1-DBNDD2 GM2A PRKAG1 MXRA8 GLMP
EHD2 UBAP2L SAMD4B GNA12 GLIPR2 RIPOR1 DPY19L2P5 VAMP3 PCDHGB5 NHLRC1 IP6K3 TRAM2 ZMIZ1 MRTFA UBE2R2 SNX12 GLI2 FHL3 TXNRD1 TMEM185B CDK15 HEG1 AEBP1 ZCCHC24 CDH2
FOXO3B VASN OLFML3 CHST2 PLBD2 PMP22 SCAF4 GARS1 NXPH4 POLR3D PPP1R18 PRAMEF8 FBXO10 RTL8C AC254944.1 TMEM109 TFE3 CDKN2C PLPPR2 DAG1 CDK2AP1 FBXL7 TRIM43B GATAD2B TULP3
ZYX SLC6A9 SNAI3 GLI3 PPRC1 OLA1 ZC4H2 OSR2 FBLN2 TXLNA CNRIP1 NECAP2 UBE2L6 OR2W3 SLC2A1 SAP130 GS1-124K5.12 MSN UBAP1 FKBP10 YARS1 TSHZ1 L1CAM MEF2D PRDM13
PEX19 MAMLD1 CDC42EP1 CBS ARHGAP23 FADS2 TSKU CUX1 ADARB1 PPT1 RAB33A HCFC1 PDPN RUSC2 ZBTB4 GLIS2 UBE2V1 ZFP36L1 LRRC20 CREB3L2 HIVEP3 MRPL10 GAL3ST2 TRIM49B CCNI
MPZL1 CD248 TSPAN9 POLR2A ZMYND19P1 IRX2-DT DUSP7 TM2D2 MRC2 RASA3 AJUBA CLIP3 PRPS1 PHC1P1 DLX2 MASP1 PRAMEF7 MFGE8 CSNK2A2 SLIT3 MYD88 RP11-548K12.4 TUBB6 MAGEA12 RP11-480D4.4
TRIM53AP IGFBP4 PLPP1 ULBP2 PXDN SLC9A1 TRIM48 AKT2 CDC123 BCL9L CNN2 NLGN2 MED20 SYDE1 HS3ST3A1 CHMP7 SPON2 NOAZFP ZDHHC7 ACTN4 TPM4 TRIM53BP THY1 CRTAP CCDC184
KCTD7 COPS7A SNX33 VSIG10L TMEM230 CNTNAP1 GNG10 ADGRE5 EHD3 CDIP1 ANKRD33B CYB5R3 SAE1 GPR45 MRGPRF TRIM43 ZNF362 SSX2B PIP5K1C IGFL1P1 NCOR2 RPL31P61 CRISPLD2 GS1-259H13.7 MMP2
CYP2F2P RAB7B CHCHD3 EFEMP2 SLC35B2 AP2M1 AC090094.1 SLC12A4 PCDHGA7 ULBP3 MAGEC1 PLPP7 FHL2 TRIM49 UBE4B TRIM53CP DLGAP4 RP11-677M14.5 OR2T3 SLC2A10 GOLGA7 S1PR3 HOXC13 FYN TRIM49C
SPOCK2 SERPINH1 RAB32 AXL LARP6 RP11-927P21.6 SSX2 SHC1 CRIPTOP7 ZDHHC8 LEUTX FLG KRT75 PRAMEF2 PRAMEF12 MAGEC2 FOXR2 GJA8 WNT10A IGFL1 AHDC1 RSU1 PATL1 EPB41L1 LRRN4
ENTREP2 ARHGEF2 STAU1 REM1 ZDHHC14 MID1IP1 UBTFL3 CALU CTD-2127O16.2 NUAK1 BOD1 CDH13 FKBP9 DCTD SLC16A2 MEIS3 SH3BP4 SSX1 AFAP1 AC009237.16 CALHM2 TRBV7-4 TRIB3 SGCE RP11-529A4.4
